Disease: congenital stationary night blindness 1G
Species: Danio rerio
Database: Alliance of Genome Resources disease annotations
Description: A congenital stationary night blindness characterized by autosomal recessive inheritance that has material basis in homozygous mutation in the GNAT1 gene on chromosome 3p21.
Identifier: DOID:0110714
Synonyms: congenital stationary night blindness type 1G; CSNB1G
Parent terms: is a congenital stationary night blindness; is a autosomal recessive disease
Evidence codes: IEA electronic annotation

Associated genes (1):
- gnat1 (G protein subunit alpha transducin 1): implicated via orthology, IEA based on GNAT1 (Hsa)
